microRNA set: SCAI
Species: Homo sapiens
Database: miEAA, miRTarBase mature

microRNAs (18):
hsa-miR-4286, hsa-miR-6516-5p, hsa-miR-3943, hsa-miR-455-3p, hsa-miR-6769a-3p, hsa-miR-6771-5p, hsa-miR-4649-3p, hsa-miR-4323, hsa-miR-873-5p, hsa-miR-625-5p, hsa-miR-302f, hsa-miR-4758-3p, hsa-miR-411-5p, hsa-miR-3149, hsa-miR-129-5p, hsa-miR-4537, hsa-miR-6746-5p, hsa-miR-3651
